# Meckel syndrome 6

Organism: Drosophila melanogaster
Source: Alliance of Genome Resources disease annotations
Evidence codes: IEA electronic annotation

A Meckel syndrome that has material basis in an autosomal recessive mutation of the CC2D2A gene on chromosome 4p15.32.

Associated genes (1):
- Cc2d2a (Coiled-coil and C2 domain containing 2A): implicated via orthology, IEA based on CC2D2A (Hsa)

Identifier: DOID:0070120
Synonyms: Meckel-Gruber syndrome, type 6; Meckel syndrome, type 6; MKS6
Parent terms: is a Meckel syndrome; is a polycystic kidney disease; is a Encephalocele
